COVID-19
Caenorhabditis elegans, Alliance of Genome Resources disease annotations

A Coronavirus infectious disease that is characterized by fever, cough and shortness of breath and that has material basis in Severe acute respiratory syndrome coronavirus 2 (SARS-CoV-2), a subtype of Betacoronavirus pandemicum.

Identifier: DOID:0080600
Synonyms: 2019-nCoV infection; 2019 Novel Coronavirus (2019-nCoV); COVID19; SARS-CoV-2 infection
Parent terms: is a Coronavirus infectious disease
Child terms with annotated genes: critical COVID-19 (1); severe COVID-19 (4)
Evidence codes: IEA electronic annotation

Associated genes (31):
- ftn-2 (Ferritin): marker via orthology, IEA based on FTH1 (Hsa), FTL (Hsa)
- glb-34 (Globin domain-containing protein): marker via orthology, IEA based on MB (Hsa)
- lec-8 (putative galaptin lec-8): marker via orthology, IEA based on LGALS3 (Hsa)
- srp-7 (Serpin domain-containing protein): implicated via orthology, IEA based on SERPINF2 (Hsa), SERPING1 (Hsa)
- F49F1.9 (Galectin): marker via orthology, IEA based on LGALS3 (Hsa)
- lev-9 (Protein lev-9): implicated via orthology, IEA based on C4BPA (Hsa)
- C32B5.7 (Peptidase C1A papain C-terminal domain-containing protein): marker via orthology, IEA based on CTSS (Hsa)
- srp-6 (Serpin domain-containing protein): implicated via orthology, IEA based on SERPING1 (Hsa)
- F46A8.3 (Galectin): marker via orthology, IEA based on LGALS3 (Hsa)
- srp-2 (Serpin domain-containing protein): implicated via orthology, IEA based on SERPINF2 (Hsa), SERPING1 (Hsa)
- tnt-3 (TropoNin T;Troponin T): marker via orthology, IEA based on TNNT2 (Hsa)
- F49F1.11 (Galectin): marker via orthology, IEA based on LGALS3 (Hsa)
- pvf-1 (Platelet-derived growth factor (PDGF) family profile domain-containing protein): marker via orthology, IEA based on PDGFB (Hsa)
- tnt-4 (Troponin T, skeletal muscle): marker via orthology, IEA based on TNNT2 (Hsa)
- F49F1.18 (Galectin): marker via orthology, IEA based on LGALS3 (Hsa)
- let-756 (Protein let-756): marker via orthology, IEA based on FGF2 (Hsa)
- zmp-5 (Peptidase metallopeptidase domain-containing protein): marker via orthology, IEA based on MMP1 (Hsa), MMP2 (Hsa), MMP8 (Hsa)
- tnt-2 (Troponin T): marker via orthology, IEA based on TNNT2 (Hsa)
- lec-10 (Galectin): marker via orthology, IEA based on LGALS3 (Hsa)
- T15B7.1 (Fibrinogen C-terminal domain-containing protein): marker via orthology, IEA based on ANGPT2 (Hsa)
- ftn-1 (Ferritin): marker via orthology, IEA based on FTH1 (Hsa)
- B0205.4 (L-Fucosyltransferase): implicated via orthology, IEA based on FUT2 (Hsa)
- lec-7 (putative galaptin lec-7): marker via orthology, IEA based on LGALS3 (Hsa)
- mup-2 (Troponin T): marker via orthology, IEA based on TNNT2 (Hsa)
- cpl-1 (Cathepsin L-like): marker via orthology, IEA based on CTSL (Hsa)
- lec-9 (Galectin): marker via orthology, IEA based on LGALS3 (Hsa)
- lec-6 (Galectin): marker via orthology, IEA based on LGALS3 (Hsa)
- srp-8 (Serpin domain-containing protein): implicated via orthology, IEA based on SERPINF2 (Hsa), SERPING1 (Hsa)
- asp-4 (Aspartic protease 4): marker via orthology, IEA based on CTSD (Hsa)
- glb-14 (Globin domain-containing protein): marker via orthology, IEA based on MB (Hsa)
- acn-1 (Inactive angiotensin-converting enzyme-related protein): implicated via orthology, IEA based on ACE (Hsa), ACE2 (Hsa); IEA based on ACE (Hsa), ACE2 (Hsa), Ace2 (Mmu)

Further genes annotated to more specific terms (2):
- daf-12 (Nuclear hormone receptor HR3;Nuclear hormone receptor family member daf-12)
- nhr-48 (Nuclear hormone receptor family member nhr-48;Nuclear receptor domain-containing protein)
